gonadal sheath
Drosophila melanogaster, Alliance of Genome Resources curated wild-type expression

Thin covering of the gonads, containing one or more epithelial layers and a muscle layer.

Identifier: FBbt:00004859
Parent terms: is a multi-tissue structure; part of gonad
Child terms with annotated genes: gonadal sheath muscle cell (18); ovarian sheath (19); testis sheath (19); gonadal sheath epithelium (2)

Genes expressed here (4):
- Kr (Kruppel): (embryonic stage 17, in situ reporter) PMID:18267095
- pit (pitchoune): (embryonic stage 16, RNA in situ) PMID:9716523
- shg (shotgun): (embryonic stage 17, RNA in situ) PMID:8598295
- Sox100B (Sox100B): (embryonic stage 17, immunohistochemistry) PMID:18267095

Further genes annotated to more specific terms (35):
apt, bt, CG13917, cher, chif, drd, dsx, Fak, fs(1)Yb, fz2, Hipk, Hsp60C, htl, if, Ilk, kirre, LamC, lncRNA:CR45362, Mef2, mys, Notum, piwi, Porin2, Prip, ptc,
sbb, sls, sns, stan, tai, Tbp, wg, Wnt4, Zasp52, Zasp66
